Organism: Danio rerio
Source: Gene Ontology annotations
Aspect: molecular function
Evidence codes: IBA biological aspect of ancestor; IEA electronic annotation

Genes annotated directly (1):
- phkg1b: enables, IEA; IBA

GO term: phosphorylase kinase activity
Catalysis of the reaction: 4 ATP + 2 phosphorylase b = 4 ADP + phosphorylase a.
Identifier: GO:0004689
Synonyms: phosphorylase kinase, intrinsic catalyst activity
Parent terms: is a calcium/calmodulin-dependent protein kinase activity
